Organism: Homo sapiens
Source: GTRD 20.06 (part 3 of 9)
Method: at least one ChIP-seq meta-cluster of the factor in the promoter, -1000 to +100 bp from the transcription start site

Bound genes, continued:
ZNF852, PSMC4, AQP10, LINC01231, ASAP2, TIFA, TRIM7, FRMD4B, TRAV40, RBM44, AL138767.1, LILRB3, RPL28, SIKE1, ALG6, CIMAP1B, MYEOV, AL731577.2, AC018557.2, KIAA0319, LOC124900271, TRPV3, DPY19L2P2, MIR4703, ENSG00000271361,
RBM39, UBE2S, LOC375196, AP1S1, FAAP24, MIPOL1, C12orf60, ENSG00000267426, MSMO1, ASB9, ENSG00000260469, GTPBP3, ENSG00000257074, HOXD10, ENSG00000224093, NUDT3, RAB12, ZNF189, PRDM16, SMIM14, CHRNB2, AC084036.1, ENSG00000243479, TUBG1, SLC25A20,
ENSG00000280064, TYW1, RNF138, NIPSNAP3B, CRAT37, KLHL12, ENSG00000280776, STK36, GNL1, LINC00877, ATF7-NPFF, DSCR4, TASOR, ENSG00000259489, MOK, AC011481.1, ENSG00000267385, FMO11P, HOPX, PEAK1, FKBP9, AL450270.1, MTCO2P20, SDHAF3, LIPA,
TAX1BP1, RRP9, AIMP2, NRARP, AL136131.3, RECQL4, ENSG00000283321, ENSG00000259923, IGHEP1, MT-TP, PTCD1, MAPT, ZNF502, IRF9, LATS1, RFX3, RNU6-1304P, ENSG00000235743, ENSG00000251730, BBS4, ENSG00000278482, ALPK1, MSLNL, CEACAM6, JMY,
REC8, ENSG00000237679, NR2C2, MT-TE, FOLR1-AS1, SNAI2, SSUH2, MAML1, TMEM248, AC091133.3, ENSG00000237453, ENSG00000280035, AC006238.1, BEAN1, RNU1-75P, FAM9B, KPNA1, FGD5-AS1, ERICH1, MAP2K5, LINC02248, MINK1, TAGAP, TTC14, FKBP14,
PSMA5, PLAG1, ACVR1C, MTND6P22, EIF4EBP2, LAT, TRBV13, EFCAB10-AS1, DTX4, HOXD9, TBL1X, ENSG00000264345, ENSG00000230385, ENSG00000240919, CEACAM4, ENSG00000257767, ENSG00000167807, VILL, ZC3H18, GPT2, CACNA1G, IL12A-AS1, SNRPFP4, KCND3-AS1, ASIC1,
APLP1, WDR82, MIX23, SVIL, COX10, SLC38A1, ENSG00000261071, WDPCP, SPIN4, LOC100422519, ELOVL6, GGACT, OXTR, RNA5SP237, LINC02997, HECTD2, AC093117.1, AC067969.2, ENSG00000235513, ENSG00000264488, GLMN, ATL1, TRIOBP, TSPAN5, VDAC1,
PIK3CD, MATK, LINC01738, LINC01436, TRAV25, PLOD3, RABEP1, ZNF487, VWA8-AS1, DEAF1, PADI2, WASF2, PSMC5, SSR3, NME9, TMEM51-AS1, ENSG00000254119, KDELR3, ENSG00000267581, AL450306.1, GABRB1, COL7A1, LOC105372990, AC121338.2, WHRN,
CSK, AC073476.4, CTXN3, RNU6-992P, UTP4, SNX30, ENSG00000235944, TMEM132E, ENSG00000232835, ENSG00000170409, CARD11, EID2B, RNU6-1006P, ENSG00000249412, CLASP2, MAST1, ENSG00000277502, PGM3, TMEM64, PDCD7, CFAP45, SLC25A1, TNNT3, MRPS11, AL136115.1,
ENSG00000269019, BAIAP2-DT, LINC01192, ARID3A, ENSG00000100101, EPB41, POU3F2, PKNOX1, MIR1258, LINC00934, ENSG00000258957, ZNF79, GPR83, DPY19L2, FOXS1, CDPF1, ENSG00000256948, ATCAY, USP49, COP1, LOC101927793, AC114488.3, RAP2C-AS1, PELO, KTN1,
KIF9, ENSG00000279611, DHX36, OTUD5, ENPP5, SNORD70, ZBED1, CCNQ, GLRX, AC005871.1, ATP8B3, RPS5, BFAR, ATG2A, KAZN, KLF10, AHCY, LINC01115, HUWE1, TIMP3, KCNJ8, KLF7, ENSG00000215146, RN7SL187P, CDCA8,
MTFMT, NIT2, THRA, EYA3, CXCR4, MIR4300HG, ENSG00000231471, RADIL, CLUHP3, ENSG00000225979, PPFIA4, SNRPD2, RN7SL1, MIIP, ZNF530, LURAP1L, MIR1238, ACACB, AL160290.1, CTXN2, MRPS5, UBAC2-AS1, NIPA1, PPP4R4, LINC01703,
PIN1-DT, SEC61G, ENSG00000212127, GRM2, ARHGEF15, ENSG00000255213, BKGD, ENSG00000246250, UQCR11, TMC6, BX322234.2, AC127024.2, SYNPO2, HSD17B4, TRERF1, STK32B, GOLIM4, LRIG2-DT, AC005899.6, EIF1B, AC122710.1, AP5M1, POP4, ZSCAN32, TMEM209,
VPS37A, AC097358.2, HIGD1AP8, CD63-AS1, RPAIN, ENSG00000235369, NR2C2AP, ENSG00000166272, ANKRD36B, BLOC1S4, CIMAP1D, ENSG00000280211, PDLIM7, CFAP43, ADISSP, ENSG00000259370, MT2A, RNA5S17, AL645608.4, AL132655.1, MPG, ZNF141, AL161729.2, ENSG00000230227, RNU6-1157P,
CISTR, SKAP2, ENSG00000226007, ENSG00000063587, PRDM2, ENPP3, UXS1, C18orf63, PTDSS1, LINC01671, FECH, STK4, CTDP1, SGCZ, AC127029.2, VEGFA, ENSG00000230690, CTCF, NDST3, ENSG00000249264, LOC107986453, PAQR5, ENSG00000255054, TMEM167B, TNFAIP3,
ENSG00000271018, TMUB2, TRBV15, SART3, ENSG00000255517, ENSG00000277188, MOCS2, ENSG00000144785, METTL9, GOLGA7B, MPIG6B, WRNIP1, FOXRED1, ENSG00000249650, GASK1B, HEIH, AARSD1, ZNF143-AS1, AFDN, ITGA11, SMNDC1, HERC3, MIR550B1, AC027801.3, ENSG00000280417,
AL357314.1, LGI2, ENSG00000262539, HYLS1, GLI2, AC064807.3, ENSG00000225221, CCDC73, CLXN, FAM78B, PPP2R5C, AC004471.2, AC006159.2, RPL21P92, SUGCT, CREB1, RN7SK, USP48, UNC50, LCA5L, ESAM-AS1, MVP, AC087276.2, KCNH5, LRP11-AS1,
NOS2, ENSG00000228620, ENSG00000254719, ENSG00000280104, TRIO, MAPKAPK2, RNU6-940P, COLGALT1, ATP5F1C, MATCAP2, ASCC2, CRB3, RBKS, TTC13, SHISAL2A, RN7SKP98, CPNE7, ENSG00000269800, ZNF407-AS1, ZKSCAN1, GPX3, VTRNA1-2, ENSG00000159239, ZNF778, AL024474.2,
TIE1, TASL, EFS, SPAG8, POLR1B, NDUFB7, DGUOK, ENSG00000239719, NPC2, ENSG00000259315, AC020905.1, NRF1, MUC1, HILPDA-AS1, LAMB3, ZNF43, ARK2C, LHB, ENSG00000234773, LINC02569, L3MBTL2, C5orf15, HYI, KCTD6, SCO1,
AC004882.2, ENSG00000188002, LRRFIP2, USP24, NEK10, MEGF6, SNCB, ZNF511-PRAP1, NFYC, PKN2, PARP10, CEDORA, BRINP1, ENSG00000227773, ZIM2-AS1, ENSG00000224493, GSK3B, ENSG00000250938, PRIM2, SMC3, CC2D1B, APOBR, AL158071.4, RASA2, ATG12,
ENSG00000228737, CAMK1, LRRN4CL, ZNF767P, SLC38A4-AS1, HTRA2, AC015563.1, EFCAB10, ENSG00000260345, POMK, BCAT2, ENSG00000278400, FARP2, RBM42, XPR1, C5AR2, NEO1, GPRC5D-AS1, NXF1, HNRNPA1, AL033528.2, ENSG00000225511, PIP4K2B, SAT1, MYBL1,
ARL5A, SNORD62B, POLR3E, KHDRBS1, ENSG00000223869, IL9, RAB3C, GDA, TNPO3, LINC01914, NFU1, ADSS2, ELOCP22, ENSG00000236711, PRDM10, LINC01381, SZT2, ENSG00000250190, SNORD115-40, LINC02529, GLIPR1L1, ABCB4, SNRPA1, TMPOP2, PNLIPRP1,
DIP2C, PLAT, SCGB1C2, SNORD25, DYNLT2, ENSG00000181511, CEMIP, AC010198.1, IGFBP7-AS1, PNPLA2, AC100807.2, GIPR, ST8SIA5, ARHGEF39, ZPLD2P, PYGB, PPHLN1, PIGS, NANOGP8, RNASE8, EYA1, LAG3, AL360268.1, AL592430.1, ZBED4,
SMARCB1, AF111169.3, CAND1, TAF6, GRHL1, KRT73-AS1, CARD6, ENSG00000257582, PACSIN3, AC109462.1, SDS, PRSS12, MLNR, STAG1-DT, CA13, CAMK1D, INCENP, AC005381.1, ENSG00000279144, ZNHIT3, MRPL28, POLDIP2, AP002336.1, LOC124901508, OR6K2,
TRIP11, TPD52L1, PHF3, PLEKHG1, NPEPPSP1, AC018695.4, SNX29P2, NDUFA5P3, H2AC20, CDC42EP4, ENSG00000225226, MIR3912, USP2-AS1, SHARPIN, KDM5D, HMCES, CHCHD7, ENSG00000257062, ZNF800, OAZ3, DNAAF4, BAG6, SMIM47, PEX14, AL132857.1,
CSGALNACT2, AL359915.1, COQ9, SLC22A4, MT-CO3, ATOX1, ABHD17B, ENSG00000260281, VNN1, ENSG00000237301, AF241728.1, AL359258.2, TANGO6, ATP8A2P2, NINJ2, KRABD2, TPBG, TEX9, CDH24, FSCN3, ABHD16B, TPRA1, ENSG00000267852, ITPKB-IT1, AP3B1,
RTF1, RPS14P6, RAD23B, PSD, ENSG00000232912, ENSG00000260018, ITM2C, ATAD3C, NOL8, ENSG00000276496, RPS18P1, TMEM62, ADCK1, ALS2, PSMA4, DDX55, POGLUT3, BCL2L1, LIF-AS2, MC5R, ENOPH1, RPL23AP37, FUT3, TRAV5, ENSG00000271680,
AL137060.3, ENSG00000235988, MTHFD2, CCDC124, KCNQ5, PRCD, ENSG00000133961, LOC105374428, ENSG00000178636, SMDT1, RBBP6, ENSG00000254027, SH2D1A, LINC00881, AC022509.3, ENSG00000279959, GCC2-AS1, SNRPG, KLHL24, ENSG00000259699, MIR3147, CCDC61, LOC124901405, CEP97, MYRF,
ENSG00000224864, AL390294.1, ENSG00000203546, RAP2C, IFNAR2, ENSG00000229173, MED21, ASB2, DENND5B-AS1, ENSG00000261420, UBAC2, FAM193B, RPL18AP14, NKX2-6, TGFB1I1, ZNF30, ECRG4, AC145285.2, LINC01399, LRRC34, AP003068.1, PKDCC, ZNF680, CD46P1, LINC01072,
LOC339298, BTBD18, SLC39A6, OLMALINC, TMEM186, EPS15L1, MIR4438, CLN3, KCTD7, HEY2-AS1, ENSG00000230185, ENSG00000266959, AC243965.2, RPL27P1, AGFG2, AC002094.4, YY1, SNORD12B, C19orf73, GBF1, SLC15A2, PIGT, HTR3D, AC010551.2, FAM197Y6,
CD27-AS1, TGM2, TIAM1, C10orf105, GNL3, ENSG00000238287, CLK4, LOC100130357, ENSG00000263585, ENSG00000233038, ENSG00000227495, LOC100288123, PHF21B, AC011773.1, SNHG29, TASOR2, ERCC6, UCKL1, AC007349.1, ENSG00000234476, LINC00472, RUNDC1, CNGA3, MIR615, EME1,
ENSG00000238166, ENSG00000246448, MOCOS, KRTAP4-11, NADK, COPS2, LHFPL5, ENSG00000244300, APTX, CLCN3P1, TPO, SNORA15, SUGP2, GPC1, RNU6-246P, TPM1, BCYRN1, SLC16A9, STK38, KRTCAP2, MIR4706, SNORD101, CARF, TMEM258, SIN3B,
SMTNL2, TCEAL4, AP001062.3, CEACAM16, RPL14P3, ADPGK-AS1, UCHL5, LHFPL6, ACIN1, ASB8, DCTN2, TMEM234, IQCE, SCNN1G, PSME4, LOC646665, SNX25P1, EPC2, MAD2L1BP, PRDM10-DT, TMEM235, PAPPA, AL391069.3, PCGF2, PLCG1-AS1,
AGPS, LINC02453, ZSCAN5A-AS1, AKNAD1, PLAAT5, ENSG00000267383, LOC101927269, MYCBP2-AS1, MTCO3P12, CDO1, TTBK2, HEATR4, ENSG00000279429, ENSG00000246877, PHLPP1, METTL14, H1-3, SLC35E4, LMNTD1, ZNF550, MGP, GNL2, AC016027.1, RNF139, NUP160,
LOC102724159, DEGS1, RAMACL, TCTA, ACTA2, ELP2, RNU6-1329P, CRYGS, AC025437.4, AC084855.1, DOCK7, ENSG00000198948, AARS2, UBE2Z, GCSAM, FOXJ1, BTG3-AS1, UBASH3A, NEMF, ENSG00000251516, NR4A2, SMIM7, ZCCHC2, SATL1, AC008667.4,
RERE, TMEM123-DT, MIR1183, CCL28, NUP210, PPIA, PTCRA, ENSG00000270419, BIRC6, RNU2-6P, KY, LOC124906379, BPGM, CD99, TIALD, ARTN, HOTAIRM1, AF129408.1, PLEKHG3, ENSG00000214657, FKBP1B, ENSG00000240006, ENSG00000244490, SIRT3, PICALM,
ENSG00000280163, ENSG00000283155, TWF2-DT, KLF2-DT, HEMGN, RNF14P3, MSTO1, PDE1B, C4orf33, ALDOA, CADM1, BRMS1L, DNAJB8-AS1, ARHGAP24, RNU6-1214P, RPS21, DXO, TRAPPC6B, SYT3, RAMP1, MCM3, TMEM260, ENSG00000267325, Vault, ENSG00000259285,
ASB15-AS1, TNPO2, KRTAP16-1, NBPF1, AC005614.1, LEKR1, AGPS-DT, ENSG00000283023, TSPYL5, LINC03015, TNIK, PSAT1, ENSG00000226473, ENSG00000270344, SLC25A16, AC092484.1, KCTD8, TACR2, EIF3I, GABRB2, TRGV2, CFAP20, LINC00906, ENSG00000259251, UCHL1-DT,
TADA3, ALKAL2, ENSG00000273340, RNU6-1219P, USP34-DT, PUM1, KLF2, AL355526.1, CRKL, ALPK3, AC007029.1, CAT, ADCY2, NT5C1A, GTF2IRD2B, BCL2A1, NLE1, PLS3-AS1, ENSG00000253865, G6PC3, IMP3, BNIP3, SPHK2, ENSG00000258704, OLFM4,
TEX2, LETM1, FLCN, AC010737.1, RNF217, HLA-DPB2, AHR, ENSG00000105793, ZNF571-AS1, PRRC1, SLC12A5-AS1, IL3RA, AL138478.1, FAM120AOS, TSG101, SETD9, COPRS, AKR1B1, CPVL-AS1, TMEM132D, CEBPZOS, LRP12, FBXO28, FBXL17, SEPTIN7-DT,
BMI1, AL049794.2, MANBA, ENSG00000252408, CRYBB1, DGAT2-DT, AC034245.1, ERCC5, JPT1, ENSG00000223745, GARRE1, RCL1, MT-CO2, AC012358.3, LRPPRC, PCDH9, RHCE, CCL26, ENSG00000237137, LOC101928796, MIR7850, IK, ECI1, LINC01569, STPG1,
RGS12, CMAS, GPKOW, MYSM1, SNRPC, CYP4X1, VWA1, PTP4A1, MAPK3, GPR63, GP9, IL17REL, DUSP21, COX5B, DNAI4, TRAM1L1, ENSG00000267396, PTOV1-AS1, ZNF605, CCDC126, ENSG00000262147, SNORD90, RAB37, CDC7, TMEM250,
LHPP, ENSG00000187762, AC124276.1, RAB33B-AS1, LMNTD2, PDSS2, ATP6V1A, TCP11L2, RN7SL413P, SLU7, ERICH6, ENSG00000243491, KAT7, IMMTP1, LOC124901165, ENSG00000226945, OR52A1, KIF23-AS1, C5orf47, EFCAB12, PWWP2A, ALG10B, JMJD7-PLA2G4B, PELO-AS1, CDKL2,
ZNF219, RPS13, AC022146.2, AL596244.1, TNKS2, ENSG00000279877, COSMOC, LRP6, ENSG00000229782, PBRM1, MS4A4A, CREB3L3, ENSG00000224040, GNA15-DT, LETM2, CST3, ENSG00000261147, AKR1C8, AL359551.1, COA3, ZNF341-AS1, ENSG00000253630, AP001189.5, LERFS, TRBV14,
BACE2, HRH2, LOC730098, ENSG00000230337, ST7-AS1, FDPS, RNA5S6, TAOK2, RPL22L1, TNK2, MAX, FAR1, AKR1C1, MIR3684, MTA1, MIR3926-2, BEST4, LINC01267, GOLGA5, STK10, SNU13, ENSG00000228042, AL356859.1, PCM1, TGFB2,
AC073878.2, ZNF282, PTGR1, AP001496.1, TSLIG3B, PIGW, F12, CCDC120, CALCRL, TENT2, AC242426.3, CNTNAP5, AC016885.1, LINC02764, CA14, ZNNT1, SEL1L3, RPL15P4, CBR3, IL1R2, ENSG00000256803, AC010271.2, ZFP28, FBXL2, SEPTIN4,
EGLN3, COX6A1, SNRPD1, CCDC146-AS1, LRRC75B, KCNAB3, NOL6, PDCD2L, AC004803.1, AC019254.1, ENSG00000262708, AC091849.2, PAK1, EFNA4-EFNA3, TLCD1, ELN, ANKRD42-DT, DUSP9, ARHGAP20, ERVK3-1, DAPK2, ENSG00000237294, GORASP2, DPY19L1, NOC3L,
ENSG00000275103, MDGA1, RNF19B, ENSG00000253695, ENSG00000229497, ODF2L, FOXG1, RBM15, PMP22, PRKRIP1, FASTKD1, SPAG7, HSDL2, PSMA2, DRC8, PAPOLA, RPTOR, ENSG00000248517, TBC1D17, CCDC15, ENSG00000259700, ERCC2, CYB5R1, ENSG00000257514, SNORD1C,
KIAA0825, KRT8, KSR1, ATP5MF, FANCA, LINC01547, AC105924.1, LINC02843, SORBS1, MIR759, AL158825.2, LOC102724023, LINC00863, RPL21P119, PIBF1, MPDZ, CGGBP1, C14orf119, AC005332.4, MAP4K3-DT, NUCB2, ENSG00000229401, NCEH1, C9orf153, LOC107985792,
AC053503.5, CYTH3, TTLL1-AS1, MAVS, SMG8, LINC01730, SIGLECL1, IFI16, GRAMD2B, ERO1B, CD3D, C10orf53, SNUPN, TBC1D4, SLC35A5, ENSG00000233661, ESR2, TMEM269, LOC124903372, LOC105379230, CFAP61, LINC01600, ENSG00000264029, TELO2, TMTC2,
EEPD1, STX3, ERN1, ENSG00000270069, C15orf40, ENSG00000261487, KIAA1191P2, ENSG00000259319, TEDC1, SNORA14B, OR2AT2P, ENSG00000219553, SUGP1, CCDC144CP, LOC124900297, AC073263.2, HLA-DMA, RNA5SP432, LOC107985432, RUVBL2, BCAM, RBPMS, AC127522.1, AC051619.6, IDH3B,
ZAR1L, ZNF519, NRGN, NAA35, STX16-NPEPL1, TNFRSF14, GLIPR1L2, RRP7BP, ENSG00000164053, RPL23AP65, H4C3, SNORD60, ZNF576, TMCO5A, ALPK2-AS1, CRCP, RGL4, APOOL, ENSG00000272677, TNS2-AS1, OR10G7, ISLR2, ZNF287, MICAL2, SCN9A,
DYNC2I2, ZNF14, CXCL12, C1orf52, H2AC6, NFKB2, SLC22A31, CYSLTR1, ZNF775, SYNPO2L-AS1, POLH, CCDC80, AC112236.2, ZP1, AC009126.1, LINC02439, SIRPG, TRAPPC14, FAM3A, ENSG00000230310, CHCHD5, PRDX2, ENSG00000226390, MEST, TXN2,
PEF1, TNIP1, KCNS2, RASSF8, TTC9C, RBPJ, SH2D6, KRT18P5, ZNF230, RLIG1, AC104184.1, MILIP, CATSPERD, ENSG00000249249, RALY, PIK3R5, USF3, SLC35E1, CYB561D1, ENSG00000279398, LINC03009, LINC00896, NPAP1P6, ZNF112, ENSG00000268049,
CLDN12, FAM168B, AL160004.1, RNU4-24P, CPXM1, DNAL4, ARHGEF28, MYL12B, RNU7-194P, LOC105376219, SRR, AL445237.1, CFAP418-AS1, ZBED11, SAXO6, ALDH1A3, ZNF702P, ARHGEF12, C10orf55, RABEP2, SLC39A11, ABCB9, LOC101927468, DOCK6, AC113133.1,
CCDC25, TSGA10, FAM86EP, ENSG00000279086, KLF11, ZFAND1, AL353803.4, ITGB5, ENSG00000227486, AL139807.1, BTN2A3P, GTF2IRD1, HIBADH, FOXP4-AS1, FBXO33, CUL2, PSPC1P1, RNA5SP532, CDK17, RPA2, ENSG00000232504, AL392172.1, AL445490.1, ENSG00000273677, VAMP1,
AC008741.1, B2M, RPS23, XPA, FAF1, VRK1, RNU6ATAC32P, AL592464.1, MIR4478, POLR3GL, MECP2, PTPRD-AS1, FAM177B, OSTCP2, ZFC3H1, AC069185.1, SPINK9, ENSG00000268364, ENSG00000279428, IPO8, CDC42BPB, HDAC1, CCDC142, RIT1, ATP2B1,
ENSG00000254363, RNF213, AC008738.2, AC068533.3, MCMBP, ENSG00000225779, STOML2, LINC02242, ENSG00000217612, AC008035.1, HSD3B7, TMEM134, RNU6-669P, CRYZL1, KPNA5, EIF1AY, TRGV4, ENSG00000224467, AC142472.1, NINJ1, FLT4, ENSG00000224157, SDHAF1, ZNF664, YIPF2,
LINC02181, NEU1, CNOT8, PLXNC1, MCM3AP-AS1, NPLOC4, HES4, GPR39, DOLPP1, FCRL2, MCF2L2P1, RNF170, ENSG00000251284, ENSG00000267518, ZFP82, TIMM17A, AP003119.3, TRAK2, ENSG00000256164, ABCC10, CRTC3, TRPV1, HTRA4, ENSG00000274562, ACTL7A,
NPR1, MANF, RPS12, DUSP18, PGBD2, LOC124901524, GATD1, SRD5A3-AS1, ENSG00000247199, TLR9, AC091212.1, BTBD7, RPL21P57, LINC02166, AC012676.3, HELB, FASTKD3, MFSD2A, EXOSC9, AC011498.1, MRPL24, SUFU, TRBV9, HIST2H2AA4, ENSG00000267416,
MIR486-1, GCFC2, C1orf94, ZBED3-AS1, SFTA2, AL109811.1, ZFP3-DT, RNU6-1232P, CLN8-AS1, EPHX1, HNRNPLL, EMID1, FLYWCH2, COMMD9, AP001062.2, TCEAL1, USE1, AC051649.1, NCOA4, BABAM2, ENSG00000230526, ENSG00000259784, ENSG00000227487, GTF3A, LOC100421246,
ZSCAN16-AS1, AP001412.1, ENSG00000269516, AC021422.1, NME6, ENSG00000258790, LINC02633, AC007278.1, TAMM41, MIEN1, AMHR2, STOML1, POLR1F, TMEM50B, ENSG00000236717, LOC124900432, CCNG2, ACTN4, IL17RD, TIPARP, SCYL3, SYNC, TTLL7, H1-9P, BZW1,
SF3B6, CD81-AS1, FBXO43, SRFBP1, C17orf107, EXOC5, TREM1, ENSG00000175779, ENSG00000283430, SYCE3, SEPSECS, NUDT10, GTSE1, PTENP1, ENSG00000234690, ENSG00000260479, IGLV11-55, DNA2, ABHD14B, ZNF418, AL163973.3, HHAT, RN7SL214P, MAPK11, PRR5L,
ARFGEF1-DT, LINC02963, AC015908.2, OSER1, MED23, SLC48A1, ENSG00000275997, ABCF3, THAP7-AS1, NHLRC2, AC110285.6, ENSG00000265408, SACK1G, ARSK, AHSA1, BLTP3B, PPAN-P2RY11, SSBP3, NCBP1, ZFTRAF1, AC004830.2, PRSS55, NKX2-3, ST14, TPM3,
AC090116.1, PLEKHG2, ACKR3, SENP6, VEPH1, CETN3, TMEM130, PELP1-DT, CDH3, CEP164, ARL1, KCNT2, RNF38, LINC01465, COX4I1, AC074050.4, ENSG00000229291, RNU1-74P, INO80C, AL136526.1, MBD3, FOXRED2, PRDM6-AS1, ENSG00000261886, ENSG00000238225,
ATF6B, FRG1, HIST1H3C, PEDS1, HIRIP3, EME2, ZMYM6, ENSG00000283138, PDXP-DT, AC104036.1, ENSG00000213355, LRIG3, C2orf69, FKBP11, TPRG1LP1, AC129492.2, GLIPR2, CNTN3, ENTPD5, CWF19L2, ST20, LINC00520, PCOLCE2, CDCA7P1, HCG20,
ITGAV, NDUFS6, ZNF333, LCN6, ENSG00000267179, METAP2, DSN1, ENSG00000145391, ENSG00000279908, CILP2, GAS2L3, AC089998.2, LINC02759, SGIP1, AC004156.1, DNAJC8, ENSG00000262772, BCAS2, STAT4, BCORL1, FAM86C1P, TCF3, PTPRU, MIR4520-2, ITGA2B,
NDFIP2, PLA2G4B, MCM3AP, RTN4RL2, RASSF1, ENSG00000248521, ENSG00000225212, EPHB2, ENSG00000226314, FBXO17, CSTF3-DT, RHCG, EIF3F, FAM133A, PSORS1C1, ZNF232, TMEM132B, DLGAP2-AS1, OSBPL10, RAD21L1, SAP30L-AS1, SLC25A17, MIR34AHG, MOB1B, SPATA33,
NSL1, RER1, WDSUB1, PRDX5, ABHD12, ZHX1, ENSG00000260519, SDHAP3, ZNF180, AHNAK, ENSG00000279009, USPL1, AL512598.1, ENSG00000228015, POLR2LP1, ENSG00000224321, MYORG, CCDC159, VPS8, ENSG00000260815, CRELD1, LINC01044, TTC22, RN7SL692P, CNOT3,
TRGV5P, SYNE2, ENSG00000272865, AC074286.1, ENSG00000251301, HOXD1, SPAG17, TSC1, RENBP, LOC101928894, ENSG00000271380, FANCD2, ENSG00000255966, ENSG00000182912, UBE2G1, LOC124902453, GNG12-AS1, LINC01506, ASAH2B, SUGT1P1, AGBL2, PSME3, ABCB8, RN7SL543P, CXCL5,
PPIL1, AC011498.2, KLF3, ENSG00000235420, PSMB8, NOX1, MARK2, HS3ST1, RPL23, SNORD125, SPTBN4, IZUMO3, LINC03066, TTK, ADRM1, AL139246.5, KCNJ15, H2BC8, AFAP1L2, TXLNB, AL133467.2, RETREG3, RAB3GAP1, AC012322.1, ENSG00000186854,
LOC100505774, SMPD1, TPCN2, FGD3, SLC6A15, INPP4B, RN7SL535P, AC015722.1, AC233266.2, ENSG00000235128, CDAN1, ENSG00000254192, CRISPLD1, FGFR4, FOXP1, SLC2A3, AC022509.4, MAP4K3, EFCAB13, DDX19A, WDR7-OT1, ENSG00000254771, TUFT1, R3HCC1L, SESN3,
IGLV3-7, LPL, TMEM108, LOC102467226, ENSG00000064489, MRAP, RNU6-1240P, OGFOD3, ENSG00000236318, VAMP7, SFRP2, VN1R66P, LIX1, ENSG00000244321, ENSG00000249819, CAMLG, TMEM33, GATAD2B, SYNE1, TFAM, MIR584, CDC37L1-DT, ZNF74, ATP5ME, ENSG00000234494,
MORN3, UFC1, ZBTB12, ENSG00000283635, DDX51, RN7SL596P, USP13, ENSG00000204183, BAMBI, ENSG00000250692, AL161640.1, BCAP29, TCF20, AP003419.2, DZIP3, SCML1, COL13A1, FAM133GP, SRD5A3, PRKCQ-AS1, LARP1B, AC104389.5, MIR5091, BTAF1, CASS4,
LINC01387, TMEM102, SERPINI1, MAP2K4P1, ENSG00000235848, URB1, SLC38A12, GABPB2, ITLN1, ENSG00000216906, ATP13A4, BACC1, EPB41L4B, EML2-AS1, NKAIN4, ASPHD1, SLC6A13, UBXN7-AS1, AL627171.1, ORC2, MEIOSIN, HPX, DPP9, TUBB3, TRBV11-1,
PIAS4, MIR548X2, MIR4999, WNT10A, PDZRN3, SLC25A13, LOC105375903, ENSG00000231655, CLMN, CSGALNACT1, AC000120.1, NXPE3, PIP4K2A, AC009163.7, LRRC25, ENSG00000214559, MAFF, KBTBD11-OT1, RNU7-183P, SNORA26, ATPSCKMT, ENSG00000213303, AL772155.1, HAT1, DAZAP2,
PHACTR4, TFG, VPS26C, CNOT1, ENSG00000236591, RAPGEF6, ENSG00000237331, FOXN3, ENSG00000254678, KCNIP2, ENSG00000275784, RBM34, ENSG00000266844, RN7SKP168, MIR4513, RUNX1T1, MIR137HG, ENC1, KCNJ6, BBIP1, ITPKC, CDH5, ENSG00000257718, C1QBP, FRMD3-AS1,
BOLL, GEMIN4, DDX21, FZD1, DNAJA1, AL354977.1, HTATSF1, ENSG00000246203, RNU2-17P, CRELD2, PXYLP1, ATF7IP, FREM3, IBA57, SYMPK, MIR6833, CLCN6, AC020656.1, CCDC134, ENSG00000215283, AC097724.1, PPP1R37, RPS6KA5, ROBO1, CTNNBIP1,
FCHSD1, REXO2, RBM46-AS1, OST4, AC044873.1, PLXNB3, RABGEF1P2, ASB7, IRF2BPL, TNRC6A, AC010487.3, TMEM70, DMXL1, ZNFX1, SOD1, SLC25A25, LINC01829, DAD1, ABCA4, ENSG00000214051, PGAM5, ENSG00000250222, RCBTB1, AP001178.1, BCL2L11,
SERPINA5, LINC01551, MIA3, R3HDML-AS1, KANK1, PCSK1N, AFMID, THY1, AL157888.1, RPL36AP35, XXYLT1, ENSG00000281769, BIN2, ENSG00000267706, PVRIG, CENPK, ZNF551, HEXA-AS1, MIR30B, MIR193A, POLR3C, MIR449C, DNAJC12, RRP8, TNKS,
USP38, WNT5A-AS1, ENSG00000173366, ABCA2, TUSC1, ZFY, ELOVL1, ENSG00000259709, ENSG00000237879, ENSG00000249834, NUP98, TMEFF1, CYB561A3, DMPK, AKR1A1, MCCD1, CAV2, GEMIN5, ATN1, UBE2G2, GDPGP1, PFDN6, PSMD14-DT, ZNF766, FRAT1,
NPM1, H2AC17, LOC107985020, ENSG00000273084, COL6A2, KLLN, PLA2G4D, MTNAP1, SCN4B, XKR8, LINC01619, LUC7L, ZNF892, EIF2B3, KDM5C, TSSK6, MRPL10, ZMYM4, MTCO3P46, IST1, TSHZ3, SH3BGRL, NLRP11, ENSG00000255254, ZPBP2,
FAM184A, PSG10P, ENSG00000273341, ENSG00000174403, MLLT6, MAP3K5, YWHAG, HARS1, ENSG00000139656, MIR552, ENSG00000260338, FAM187A, ENSG00000227201, GORAB-AS1, ADORA1, ZNF524, ENSG00000255174, ENSG00000254762, ENSG00000176222, ENSG00000231905, LOC100505985, ZCWPW1, ENSG00000225264, ENSG00000244382, PARP8,
KIF2C, PLEKHH3, IL12A, ENSG00000154874, GIMAP5, CAV2-DT, ZNF343, HOXC13, CYLD, AC023158.1, ENSG00000227491, AC006299.1, ENSG00000251484, NCAM1-AS2, SLX9, ZNF266, TGM5, LINC00457, ALG8, ZDHHC4, XNDC1N, ENSG00000214301, GDI1, ENSG00000256742, ESD,
RBBP8-AS1, ASF1A, ENSG00000225028, TTC32, ABCA17P, ENSG00000225053, GINS2, AP000553.2, UBA6, ZNF292, SLC2A10, LINC02987, ADGRG7, ENSG00000249365, ENSG00000253320, AC005972.3, CDH2, AC245128.3, ZNF543, MKRN3, ENSG00000272269, AC006115.1, SNAP47, CTNNA1, PI4K2B,
SCAMP1-AS1, KIF14, PRR14L, AC007878.1, LOC124904535, EMC4, ENSG00000226148, MYCBP2, RAD52, HMGB3, TPTEP1, ELAC1, TFAP2A, ADAM10, BAIAP2L1, ENSG00000157306, PLXNA1, CTAGE16P, HOOK1, RPP25L, RNA5S12, AHNAK2, MROH8, PLEKHA1, RABIF,
MIR7157, TTC34, SPIRE2, ENSG00000259498, MTCH2, C17orf100, MTCO3P44, ENSG00000273106, FAM110C, TNC, STRBP, LIMA1, ANKIB1, THAP11, SUPT16H, JUN, USP38-DT, DOCK2, TXNRD2, ATP6V1D, UPK3B, LOC729532, LZIC, LINC01833, ADCY5,
RPL17P33, ENSG00000280443, AC003102.1, AP001972.2, PRKCA, RP2, AC131235.3, AL121761.1, MAML2, AVPR2, DIAPH2, ZNF169, UEVLD, ENSG00000228976, MAMSTR, COX11, OSBPL6, AC010319.5, WFDC3, PKP4-AS1, ENSG00000265614, C5orf22, RBM14, AC099524.1, TP53TG1,
SLC8A2, AC026458.2, MEG3, RNF185, BX323046.1, ENSG00000205754, TAB2, FSTL3, AC091045.1, TSNAXIP1, RPS2P50, FNIP2, RNU6-841P, DDX11L10, LOC124904686, SIRT7, CCDC92B, FAM120C, CNBD1, ARHGAP15, CRISPLD2, ENSG00000267452, AC233702.7, PPP2R3B, GOLPH3L,
ENSG00000227813, ZHX2, CDYL, ZNF138, SPG11, ABTB1, BSG, SND1, AANAT, EHF, KDM7A, ENSG00000259899, TRGJP1, LDHA, RASGEF1A, ENSG00000279204, RNU6-378P, RN7SL592P, AC008063.2, ENSG00000280671, ZNF737, DNAJC19, GOLGA8B, ACTG1P25, CCR5AS,
POLDIP3, TRAM1, LOC100506235, KIAA1217, MYBPHL, AL020997.2, ENSG00000259467, DSP, AL023806.1, FAM20A, ENSG00000262633, AC024267.6, AC087239.1, DDX39B-AS1, VCAM1, PRAC1, ENSG00000226486, UTP18, NFXL1, SOX5, AC233992.3, AL645608.8, MCOLN2, MIR1322, CTAGE7P,
INPP4A, ENSG00000272282, KCNB1, AC080013.5, FRMD4A, CADM4, AL355773.1, MXD1, CDCA7L, ENSG00000279584, GALNT3, HMMR, MSRB1, FABP5P5, MTATP6P1, ATF1, C3orf36, PLAUR, OSTM1, MBP, ADK, TM9SF2, JRK, ARHGEF7, NEDD8,
FASTKD5, RIOK3, ENSG00000246115, MIR9-3HG, A4GALT, LETMD1, CCDC137, CRACDL, ENSG00000247324, TNR, PDXP, PLBD1-AS1, PPP1R16B, H3-3A, GJD4-AS1, ENSG00000230157, RN7SL784P, FAM187B2P, WWC2-AS1, ENSG00000234688, AL136309.4, PRAG1, COG6, PLEKHG6, HEATR1,
IMPG1, HMOX1, TMEM268, ENSG00000237008, MARCHF6, SIGLEC8, ZNF493, ZNF382, MIR4762, KIF16B, IGFBP4, CIB2, CLK3, AC067750.1, AC007001.1, AC016590.1, ESF1, LTAP1, PI4KA, TTL, MIR6794, MGAT4D, TRAV8-6, CEP131, ADAMTS6,
ZBTB6, AL591845.1, ENSG00000232022, SNTB2, C1QTNF3, ZFAND4, EPHB3, AC090193.1, SRBD1, TMBIM1, LOC105369885, SMAD9, RPL23AP66, NALT1, TPST1, GOLGA1, SLC26A1, PLIN3, PXN-AS1, AC010883.1, AC024610.2, ENSG00000259474, LINC01778, KIT, RPN2,
GYPB, GTF2H1, DNAJC17, AC004771.4, PRMT5-DT, ENSG00000243799, STAT4-AS1, LOC124900228, TBX2, AC069148.1, SEPTIN2, AP1G1, TSLIG3C, KANSL3, EVI2B, LINC00563, LINC01564, RBM4, NXN, SPMAP2L, ENSG00000266013, CEP44, AC012456.2, MT-TC, APOBEC3H,
SIRAL1, SLAMF8, PIEZO1, LINC03016, ZFAND2B, DYRK1A, MFAP1, PTPN7, FAM169BP, TSR3, ENSG00000272146, ZCCHC18, ANKRD30BL, ENSG00000228407, RIPPLY2, PLEK, ENSG00000227790, ARPIN-AP3S2, PGLYRP3, ENSG00000230104, UPF2, BRD1, LILRA1, TREX2, ENSG00000260033,
ANKRD18B, CAPN15, KERA, AC091564.6, ENSG00000232298, GCC2, MAP7D2, USP44, ENSG00000230769, ZMAT1, LINC00917, CLCNKA, RTL10, SLC27A6, ENSG00000237107, ATP5PO, TMEM187, TPRXL, SCAT2, ACP7, SUGT1-DT, ENSG00000239985, NFIA-AS1, NAALADL1, KLF2P2,
CHMP3-AS1, HTR7P1, ENSG00000213228, EIF4A1, HLA-DPB1, FAM221A, PARP2, COX17, AL354919.2, RBPMS-AS1, GSS, AL807752.3, MRPL52, DRAM2, MAPK13, GABRR3, LRRC4, RNFT2, RBM26, CUL7, AC009720.1, MIR432, SLC4A10, LTBP2, S1PR2,
ENSG00000270578, RNU6-519P, ENSG00000215785, MALT1, PRKCH, ENSG00000263917, ENSG00000224066, FAM180B, ITGAM, TLL2, LINC02303, MTMR8, MIR7150, CEP350, ZBTB44-DT, ENSG00000236008, ENSG00000272921, SHBG, CDON, RUFY4, OPLAH, AC103987.2, ACADS, LINC01871, RPL18P12,
VHL, TPK1, AARD, ENSG00000255790, DZIP1L, FADS3, PSMF1, LOC124901582, MPV17, ZNF557, TRAV13-1, EXD2, RNA5SP139, NLGN1, ENSG00000250910, MPPED2, ENSG00000236714, TNFSF18, RNU6-639P, PTP4A3, KHDC1, HDGFL3, RN7SKP193, KAZALD1-DT, MIR3613,
PRPSAP1, RPSAP28, SCART1, LOC101927237, MARVELD2, COL4A4, ARL15, MIR3122, ACTG1P14, AC013403.2, LOC124902723, NEURL2, TFE3, EHBP1, DCAF6, SMN2, ENSG00000254979, RNA5SP490, CA5B, RPS15A, RNU6-2, STAG3, IL12B, BLM, EEA1,
MLF1, CXXC5, TATDN1, LDLRAD4, RN7SL760P, MIR5708, LINC02210, TRIM66, RN7SKP114, ENSG00000251366, PTPN11, SLC27A3, ANKLE1, ENSG00000229386, CAPRIN2, NDUFA5, SNX9, G6PD, UBE2V1P6, ENSG00000279719, MRPL35, ENSG00000249673, MIR5583-1, CTSC, RYR3,
ITFG2, BTBD3, LOC105373757, BRINP3-DT, MANCR, SUOX, WAC, LINC00488, OR10S1, LDHC, ENSG00000256248, SYT1, VPS9D1, TMEM147-AS1, AC008735.1, CNPPD1, CAPN10, MTND5P24, ENSG00000227195, AL118505.1, JSRP1, PITX1, SLC25A51, PSMD1, ENSG00000273025,
DNPH1, ENSG00000250906, SYN3, SNORD71, AC073343.2, SPTBN1, TNFAIP1, ENSG00000272693, SEPHS1P6, RFX2, MGST1, MCTP1, AC015795.1, LRRC32-AS1, ITGBL1, ZBTB8A, PIGL, LINC01322, ENSG00000204709, IGLV2-23, SLC26A5, ENSG00000257155, ENSG00000243766, CIBAR1, KRTAP10-6

Factor: NFE2 (nuclear factor, erythroid 2)
